GO term: pyruvate biosynthetic process
Species: Mus musculus
Database: Gene Ontology annotations
Description: The chemical reactions and pathways resulting in the formation of pyruvate, 2-oxopropanoate.
Identifier: GO:0042866
Synonyms: pyruvate anabolism; pyruvate biosynthesis; pyruvate formation; pyruvate synthesis
Parent terms: is a pyruvate metabolic process; is a monocarboxylic acid biosynthetic process
Aspect: biological process
Evidence codes: IEA electronic annotation; ISO sequence orthology; ISS sequence or structural similarity

Genes annotated directly (9):
- Pklr (pyruvate kinase liver and red blood cell): involved in, ISO
- Hoga1 (4-hydroxy-2-oxoglutarate aldolase 1): involved in, IEA; ISO
- Pfkfb1 (6-phosphofructo-2-kinase/fructose-2,6-biphosphatase 1): involved in, ISO
- Agxt (alanine-glyoxylate aminotransferase): involved in, ISO; IEA
- Pfkfb2 (6-phosphofructo-2-kinase/fructose-2,6-biphosphatase 2): involved in, ISO
- Me3 (malic enzyme 3, NADP(+)-dependent, mitochondrial): involved in, ISS; IEA; ISO
- Sds (serine dehydratase): involved in, IEA; ISO
- Srr (serine racemase): involved in, IEA; ISO
- Pck2 (phosphoenolpyruvate carboxykinase 2 (mitochondrial)): involved in, ISO; IEA
